# MP_DECREASED_SUSCEPTIBILITY_TO_INDUCED_JOINT_INFLAMMATION

Organism: Mus musculus
Source: MSigDB 2026.2.Mm, Mammalian Phenotype Ontology

reduced or absent inflammatory response in the joints due to chemical or mechanical agents

Members (61):
Acan, Adam8, Adamts5, Aif1, Alox5ap, Bmx, C3, Cd1d1, Cd276, Cd44, Cd69, Cdkn1a, Cfb, Cfp, Clec5a, Ctss, Cxcr2, Dgkz, Dusp2, F2, F2rl1, Fcgr1, Fcgr3, Fcgr4, Gpsm3,
Il1r1, Il6, Irf1, Kit, Ksr1, Lta, Ltb4r1, Ltb4r2, Mmd, Mmp9, Myd88, Ndst2, Nfkbib, Nod2, Panx3, Pglyrp2, Pik3cd, Pik3cg, Pla1a, Plau, Plcg2, Ptger4, Ptgs1, Ptgs2, Rasgrp4,
Syvn1, Tarm1, Tlr4, Tnf, Tnfsf13, Tnfsf15, Tpsb2, Tyk2, Tyrobp, Zap70, Zfp36

Exact source: MP:0003079
